otic vesicle formation (GO:0030916)
Danio rerio, FishEnrichr library GO Biological Process 2018

Set type: genes annotated to a Gene Ontology biological process

Genes (27):
atp1a1a, bmper, cep290, chrd, dlx3b, dlx4b, fgf3, fgf8a, foxi1, fsta, gata3, hnf1ba, igfbp3, msx1a, msx1b, msx3, pax2a, pax8, smad5, sox3, sox9a, sox9b, sparc, stm, tfap2a,
tfap2c, wnt8b
